acrosome assembly
Macaca mulatta, Gene Ontology annotations

The formation of the acrosome from the spermatid Golgi.

Identifier: GO:0001675
Synonyms: acrosome formation
Parent terms: is a developmental process involved in reproduction; is a cellular component assembly involved in morphogenesis; is a cellular process involved in reproduction in multicellular organism; is a secretory granule organization; is a organelle assembly; part of spermatid development
Child terms with annotated genes: proacrosomal vesicle fusion (1)
Aspect: biological process
Evidence codes: IBA biological aspect of ancestor; IEA electronic annotation

Genes annotated directly (2):
- ACRBP (acrosin binding protein): involved in, IBA; IEA
- ACTL7A (actin like 7A): involved in, IBA; IEA

Genes annotated directly: involved in, IBA (8):
- AGFG2 (ArfGAP with FG repeats 2)
- SPACA1 (sperm acrosome associated 1)
- CHN2 (chimerin 2)
- AGFG1 (ArfGAP with FG repeats 1)
- DYDC1 (DPY30 domain containing 1)
- ZPBP (zona pellucida binding protein)
- CCDC136 (coiled-coil domain containing 136)
- ZPBP2 (zona pellucida binding protein 2)

Genes annotated directly: involved in, IEA (9):
ACTL9 CFAP65 CYLC1 GARIN1A PFN4 SLC9A8 SPPL2C TMPRSS12 VPS13B

Further genes annotated to more specific terms (1):
SOX30
